Organism: Rattus norvegicus
Source: Rat Genome Database disease ontology annotations
Evidence codes: IAGP association of genotype and phenotype; IDA direct assay; IEP expression pattern; IMP mutant phenotype; ISO sequence orthology

Genes annotated directly (161):
- Mt1a: ISO PMID:19619133
- Tbx21: treatment, IEP PMID:22800566
- Mmp9: IEP PMID:9549496; ISO PMID:20810258 | treatment, IEP PMID:22800566; ISO PMID:24797785
- Nr1h2: ISO PMID:21266776
- Pdgfb: treatment, IDA PMID:16042218
- Srsf9: treatment, ISO PMID:20616573
- Mdk: IEP PMID:9814819
- Sigmar1: ISO from CTD PMID:30661753
- Il10ra: IEP PMID:12620647
- Lrp1 (LDL receptor related protein 1): ISO PMID:19299462
- RT1-Da: ISO PMID:8676084
- Dll4: ameliorates, ISO PMID:21813770
- Entpd1: disease progression, IEP PMID:19524108
- Ctss: ISO PMID:21439785
- Ptgs1: IEP PMID:10229132; ISO PMID:21667309
- Il1rn: treatment, ISO PMID:7593560
- Cd80: IMP PMID:9379015
- Qki (QKI, KH domain containing RNA binding): IEP PMID:22740327
- Il2ra: IEP PMID:19269041
- Nefl: IEP PMID:16182933
- Tgfb1: IEP PMID:17204936
- Esr2: ISO PMID:21182085; ISO PMID:21565615
- Ccr3: ISO PMID:15034073
- Il17a: IDA PMID:20003332; IEP PMID:19233473; ISO PMID:16785554 | treatment, ISO PMID:16200068
- Il6: IEP PMID:9358769; ISO PMID:23322593
- Rangrf: IDA PMID:8557821
- Il12b: IEP PMID:19233473
- Il21r: disease progression, ISO PMID:18353312
- Gjc2: ISO PMID:22461072
- Sncb (synuclein, beta): IDA PMID:12496452
- Fcgr2a: ISO PMID:12576552
- Cd28: IMP PMID:16061730
- Ngfr: IEP PMID:8866783 | severity, ISO PMID:16519950
- Tlr4: IEP PMID:18644848 | treatment, IEP PMID:33358978
- Mmp7: IEP PMID:9549496
- Ccr5: IEP PMID:17484785
- RT1-Bb: IDA PMID:9834080; IMP PMID:16723470; ISO PMID:16194572
- Slpi: treatment, IDA PMID:22436018
- Epo: ISO from CTD PMID:18382691
- Cav3: onset, IEP PMID:15925413
- Prf1 (perforin 1): ISO PMID:20708278
- Il18r1: IEP PMID:19269041
- Xbp1: ISO from CTD PMID:30661753
- Igf1: treatment, ISO PMID:7541143
- Casp8: IEP PMID:18521931
- B4galt6: ISO PMID:25216636
- Anxa1: IEP PMID:9472682
- Sirt1: ISO from CTD PMID:23547115
- Dusp10: ISO PMID:15306813
- Jak2: ISO PMID:22066025
- Ccl11: IEP PMID:19865101
- Casp9: IEP PMID:18521931
- Stat4: IEP PMID:11240014
- Pik3cg: ISO PMID:20303183
- Plp1: ISO from CTD PMID:21068375 | treatment, ISO PMID:24941845
- Ncam1: IEP PMID:17064783
- Kdr: ISO PMID:19233483
- C6: severity, IAGP PMID:11970970
- Mog: IDA PMID:10384097; IEP PMID:12799014; ISO from CTD PMID:12904460; 1 more
- Adam17: IEP PMID:15878627
- Il21: IDA PMID:18997868
- Glud1: ISO PMID:9145307
- Ern1: ISO from CTD PMID:30661753
- Jak3: treatment, IDA PMID:25012120
- Vip: ISO PMID:20978211
- Akap12: IEP PMID:20155814
- Kit: ISO PMID:25972476
- Aif1: IEP PMID:19246105
- Nr3c1: ISO PMID:17322387
- Ghrh: resistance, ISO PMID:21846799
- Ptgs2: IEP PMID:10229132; ISO PMID:21667309
- Serpine1: ISO PMID:11733372
- Cpb2: IEP PMID:22768796
- B2m: ISO PMID:15837577
- Dll1: ISO PMID:17947672
- Ccl1: IEP PMID:19865101
- Lta: IEP PMID:7593556; IEP PMID:9184655
- Il27: ISO PMID:33403844
- Mobp: ISO PMID:10623862
- Timp3: IEP PMID:15878627
- Itga4: susceptibility, IDA PMID:18722022 | treatment, IMP PMID:12626659
- Gli1: ISO PMID:18991353
- Il16 (interleukin 16): IMP PMID:17641011
- Mmp2: IDA PMID:19922364
- Stat3 (signal transducer and activator of transcription 3): ISO PMID:17878325; ISO PMID:22066025
- Vegfa: IDA PMID:12387457; IEP PMID:17083617; ISO PMID:17083617
- Cd86: disease progression, IEP PMID:20451260 | resistance, ISO PMID:10477557
- Olig2 (oligodendrocyte transcription factor 2): treatment, IEP PMID:29682587; ISO PMID:24941845
- Mapt: treatment, IDA PMID:15494405
- Ifng: disease progression, ISO PMID:15661899 | treatment, ISO PMID:22896638
- Il12a: ISO PMID:12471147
- Ptn: IEP PMID:9814819
- Amigo2: severity, ISO PMID:28119027
- Cx3cr1: IEP PMID:16053521; IMP PMID:24706865
- Mt2: ISO PMID:19619133
- Il13: ISO PMID:7523520 | severity, ISO PMID:18250480
- Mbp: ISO from CTD PMID:11501064; ISO PMID:12811845; ISO PMID:16285900
- Prkaa1: severity, ISO PMID:19486896
- Vdr: ISO PMID:21287548 | treatment, ISO PMID:21318047
- Pdgfrb: treatment, IDA PMID:16042218
- Nos2: ISO PMID:21857957
- Mir23b: ISO PMID:22660635 | treatment, ISO PMID:22660635
- Ngf: IEP PMID:8866783
- Il4: IEP PMID:1383385 | treatment, ISO PMID:18239607
- Cnp: IDA PMID:10650887; IDA PMID:21107918; IDA PMID:7541143
- Casp3: IEP PMID:18521931
- RT1-Db1 (RT1 class II, locus Db1): ISO PMID:16194572
- Cx3cl1: IEP PMID:16053521
- Cacna1b: IEP PMID:11353727
- Adam8: ISO PMID:9670863
- Mir146a: ISO PMID:22660635
- Aqp4: ISO PMID:23707078 | disease progression, IEP PMID:21157915; ISO PMID:21056916 | severity, ISO PMID:19660138
- Ppara: ISO from CTD PMID:17261635
- Gpx3: IEP PMID:22320401
- Ccr2: IEP PMID:9655467
- Apoe (apolipoprotein E): IEP PMID:28578430
- Ccl5 (C-C motif chemokine ligand 5): IEP PMID:17666800; ISO PMID:15833367
- Cxcr2 (C-X-C motif chemokine receptor 2): ISO PMID:19616545
- Fgf2: IEP PMID:9814819
- C3: IEP PMID:22320401
- Ifnb1: ameliorates, ISO PMID:9578846 | exacerbates, IMP PMID:18997868 | treatment, IDA PMID:19380780; IDA PMID:8955226
- Stat1: ISO PMID:22066025
- Cblb: ISO from CTD PMID:20453840
- Il10: treatment, IDA PMID:23872438
- Il22: IEP PMID:19269041
- Alox15: ISO PMID:15328042
- Cd4 (Cd4 molecule): IEP PMID:9138014 | treatment, IMP PMID:3097071
- Comt: treatment, ISO PMID:25242632
- Tnf: treatment, IEP PMID:11421579
- Shh: IEP PMID:15892298; ISO PMID:18991353
- Jag1: ISO PMID:17947672
- A2m: treatment, IDA PMID:1710603
- Havcr2: IEP PMID:15913792; ISO PMID:11823861
- Cxcr3: IMP PMID:21038468
- Tgfb2: IEP PMID:17204936
- Ctla4: ISO PMID:9379015
- Cspg4: IEP PMID:20162860; ISO PMID:21679768
- Rhoa: severity, IEP PMID:17983427
- Flt1: treatment, ISO PMID:18721816
- Foxo3: ISO from CTD PMID:27742544
- Mt3: ISO PMID:19619133
- Ccl3: IEP PMID:17666800
- Ccl2: IEP PMID:11241588; IEP PMID:17666800; IEP PMID:19865101
- Ctsc: IEP PMID:843913
- Olig1: treatment, ISO PMID:24941845
- Pdcd1: susceptibility, ISO PMID:24648472
- Nfe2l2: ISO from CTD PMID:19910389
- Ntrk1: IEP PMID:15589512
- Dlk1: ISO PMID:24676147
- Il18: IEP PMID:9846824; IMP PMID:9834127
- Bdnf: IEP PMID:23212569
- Ghrl: treatment, IDA PMID:19620309
- Hmgcr: IMP PMID:14691063; ISO PMID:17085013
- Tlr2: IEP PMID:18644848 | treatment, IEP PMID:33358978
- RT1-Ba: IDA PMID:9834080; IMP PMID:16723470; IMP PMID:18050272
- Faslg: treatment, ISO PMID:10944459
- Vcam1: IDA PMID:12196270
- Ciita: IAGP PMID:15821736
- Pdgfra: treatment, IDA PMID:16042218
- Ccr1: IEP PMID:14655765; IMP PMID:14512166
- Dab2: disease progression, IEP PMID:21890121

Shown not to apply (2):
- Calca (calcitonin-related polypeptide alpha): no association, ISO PMID:19563774
- Il21r : no association, ISO PMID:18546146

Further genes annotated to more specific terms (3):
Mag Zc3h12a Nefh

Disease: Experimental Autoimmune Encephalomyelitis
An experimental animal model for central nervous system demyelinating disease. Inoculation with a white matter emulsion combined with FREUND'S ADJUVANT, myelin basic protein, or purified central myelin triggers a T cell-mediated immune response directed towards central myelin. The pathologic features are similar to MULTIPLE SCLEROSIS, including perivascular and periventricular foci of inflammation and demyelination. Subpial demyelination underlying meningeal infiltrations also occurs, which is also a feature of ENCEPHALOMYELITIS, ACUTE DISSEMINATED. Passive immunization with T-cells from an afflicted animal to a normal animal also induces this condition. (From Immunol Res 1998;17(1-2):217-27; Raine CS, Textbook of Neuropathology, 2nd ed, p604-5)
Identifier: DOID:9002763
Synonyms: Allergic Encephalomyelitis; EAE; Experimental Allergic Encephalomyelitides; Experimental Allergic Encephalomyelitis
Parent terms: is a encephalomyelitis; is a Experimental Nervous System Autoimmune Disease; is a Demyelinating Autoimmune Diseases, CNS
Child terms with annotated genes: Acute Experimental Autoimmune Encephalomyelitis (2); Chronic Relapsing Experimental Autoimmune Encephalomyelitis (4)
